Disease: oculopharyngeal muscular dystrophy
Species: Rattus norvegicus
Database: Alliance of Genome Resources disease annotations
Description: An autosomal dominant hereditary disease that presents in late in life and is characterized by DYSPHAGIA and progressive ptosis of the eyelids. Mutations in the gene for POLY(A)-BINDING PROTEIN II have been associated with oculopharyngeal muscular dystrophy.
Identifier: DOID:11719
Synonyms: oculopharyngeal dystrophy; oculopharyngeal muscular dystrophies; OPMD; progressive muscular dystrophy, oculopharyngeal type
Parent terms: is a myopathy of extraocular muscle; is a muscular dystrophy
Evidence codes: IEA electronic annotation

Associated genes (2):
- Pabpn1 (poly(A) binding protein, nuclear 1): implicated via orthology, IEA based on PABPN1 (Hsa), Pabp2 (Dme)
- Pabpn1l (PABPN1 like): implicated via orthology, IEA based on Pabp2 (Dme)
